Organism: Mus musculus
Source: miEAA, miRWalk GO mature

microRNAs (2):
- mmu-miR-92a-3p
- mmu-miR-203-3p

microRNA set: GO0060157 urinary bladder development
